Gene list: OCIM2
Species: Homo sapiens
Database: Harmonizome dataset DepMap CRISPR Gene Dependency
Description: Acute Myeloid Leukemia cell line (Cancer Dependency Map)
Link: https://depmap.org/portal/cell_line/ACH-001618
Set type: cell line
Association: gene-cell line associations by sensitivity of cell line to gene knockdown
Measurement: relative cell proliferation

Genes (1109):
CPLX2, ACTL8, OR14C36, IRGC, ALB, PITPNC1, ICAM3, TENT2, GATA1, ELAVL3, CRYBB2, CDC50B, PPP1R3F, EEF1A2, CLDN17, SYBU, VPS33B, MCAM, CXCL5, ZNF551, NALCN, ZNF639, NXPH2, ZFPM2, ANPEP,
SDC3, REG1B, FOXP3, BTC, LMAN1L, ITPKC, TMEM108, ZNF333, STAU2, MSR1, CDHR3, PDZD8, TRAK2, TMEM181, TNNI3K, BCAM, NEU1, LYST, ONECUT3, BPGM, DERL3, SYT3, RAB9B, ATOH1, ZSWIM4,
FRYL, NAAA, PRSS48, MYH8, TMEM132A, PDE4A, ZNF680, MACO1, ASPDH, RCAN1, FA2H, POPDC3, ETFRF1, CFAP77, TXLNA, ZNF747, TMEM94, PARP9, PPP1R3G, MTSS2, ZSCAN5A, HHEX, RNF113B, L3MBTL3, IFNA2,
CD84, HES4, MYO3A, MAP7D3, TSHZ3, SLC8A3, WDFY3, QTRT1, FOXO4, OR52L1, SAV1, STX1A, DNAJC14, MKX, RCAN2, TMEM74B, SRPK3, CLOCK, PCBP3, DGKD, RCHY1, PTGFR, RALGDS, TGFB2, SSBP4,
MYH11, UBE2L6, TACC1, ZNF195, CSAG1, PTGS1, PNRC1, KRTAP10-8, OR9Q1, CALU, ASCL3, PCDH15, C1orf198, HTR2B, CST11, IQSEC3, MMD, CYP11A1, NEFH, GUCA1B, MBOAT4, PBX4, OR2D2, RAVER1, MNDA,
KCNAB1, KRTAP13-1, PWWP2A, SHROOM1, ADGRD1, USP16, GAMT, BST1, TTC33, ASB12, NCF1, OR51S1, TET3, OGFRL1, ALPK1, NTHL1, ALKBH7, TMX4, TMEM205, CLPSL2, EPOR, TWF2, ZFPM1, NPAS1, GRK6,
THBS4, CD82, HIP1, C1QTNF9B, IFNA7, GCG, PPP1R15A, MAP2, HDAC7, RETN, KIF3A, CEP57, RPL3L, TMEM129, SH3BGRL, IGF2BP1, SNX14, C11orf71, PCDH11X, TAS2R50, CCDC85C, RNF34, TXNDC11, RASAL2, ERRFI1,
STK24, CHST7, TCAF1, TCL1A, STPG2, BORCS6, PHF10, OR13G1, TACC2, RASL10A, SLITRK5, ALDH3A2, LYVE1, YIPF2, PCDHA2, CD209, TCF3, SLC4A3, DRC10, NCAM2, CCDC159, PLA2G4A, SIRAL2, PXT1, NIPAL1,
MPZL2, FUT4, TMEM109, ZNF621, COL9A2, TNFSF4, CCL4, CCNO, CNNM4, PPP1R35, B3GAT2, SWSAP1, LTBP1, GHRL, ZNF124, GPNMB, MARCHF11, GOLGA2, EDEM3, IL31RA, GEM, BICDL1, TEK, CHP2, MBNL2,
KANK2, MUC7, DUSP9, PRRT2, PHYHD1, SKOR2, IL36G, TUBB1, RNF38, IGSF5, NEMP2, PIP4P2, PCDH18, TCHHL1, LRRC8E, TGFB1I1, SHROOM3, ACTRT3, TUBB3, SCGN, ITGAX, ZNF385D, RUNX1, LIN28B, SAXO6,
OR1E1, NLGN3, LMO2, ATPAF1, MORF4L2, ATF1, ATOSB, SLFN5, ISG15, ERLIN1, DCAF10, GOLGA7, ROGDI, GRAMD4, HSF2BP, C6orf118, DCTPP1, PRMT7, SMC1B, KLRC3, INA, IGF2R, HIF1AN, FZD7, C3orf52,
KLF1, PHGR1, ZNF200, NXPE2, STEAP3, CLSTN1, COL9A3, STAT3, RBM6, SNX20, SPATA2L, MAGEA10, SGK2, ACSM2B, TMEM260, MAGEA1, TMEM59L, MYL2, GPR135, IGSF10, PIP5K1B, ZNF100, DOCK6, CNBD1, ZNF800,
ZNF708, ACAD11, TMPRSS11A, KRT71, FN3K, CEMIP, NCCRP1, FCGR3B, NSFL1C, BCKDK, ATP6V1G3, MMP16, IER2, SLC12A2, OR13F1, SLC9C1, HELLS, ZNF76, ZC3H4, CCDC186, MDC1, POMGNT1, RERGL, KLHL26, VSX2,
PYGO2, CALCA, GDAP2, IFI35, CD2, TSHZ2, KIAA1671, HTT, C6orf163, HMOX2, KRTAP10-11, NUAK2, PGAP1, SLC7A13, B4GALNT2, PLXDC1, CCDC157, P4HTM, DTX2, PRR18, LIMD1, DDX39A, CDK2AP2, PTK7, HOGA1,
TLR4, RREB1, RETREG3, CISD1, CPED1, LGALS7B, MOSPD3, PFKFB1, SAC3D1, PTRH1, ACAD10, UBR7, SLFNL1, IWS1, KIFAP3, TBC1D5, ASAP3, BRMS1L, C8G, PBRM1, FBXL20, SLC11A2, EEF1D, EIF4G3, ISM2,
NR1D1, NPDC1, SSH3, SH3BP2, BRME1, SLC17A5, VSTM1, VPS37C, TBC1D17, ESYT1, SH2D1B, LGI1, NFATC4, MORN4, SCRN1, ZBTB2, SPACA1, MERTK, RALGAPB, IQCF2, PLSCR2, SLC5A4, IMPG1, CYP4F3, MOG,
BABAM2, RDX, OR6Q1, CD9, FUT9, ZFP91, MAP2K3, GPRC6A, PDE1B, STX8, RCN2, KYAT3, NET1, CXCR5, TAF9, OLR1, SLC66A1, SLC44A2, PDCD10, GP2, EPHA1, GREM2, RIT1, GABRG2, YBX2,
P2RY1, CA4, BTBD17, CLIC4, P2RY2, CUL9, CCL22, ARID3A, SLC60A1, DUOX2, DCDC2, GNG12, PHF3, CLEC1B, RFLNA, CASTOR2, HOMEZ, NRAS, BMPR1B, DNAJC2, RSRP1, FEZ2, NOL4, PLK3, CFAP107,
KRTAP4-4, CCHCR1, PTPN14, PPP6R2, CDCA7, FSTL5, USH1C, DEF6, STOX2, COLGALT1, WNT9B, SDCCAG8, SSUH2, CPEB1, SDHAF3, HAO1, TCEANC2, ELMO1, DBX2, CHURC1, LYPD5, SLC16A6, SLC25A14, PRELID3A, OR4D11,
GATA5, PPARGC1A, ZNF575, BORCS7, KCNK18, MAP4, ERV3-1, ZSWIM6, BAD, NFKBIB, CLPB, GPHN, TMEM253, DRICH1, FHIT, SPMIP7, PRM2, TOMM20L, ZNF430, HIC2, PHF24, TLL2, ZNF284, CHGA, LBX1,
ZFYVE27, RIMS3, C11orf58, SOCS1, CAMK2B, FAM174C, NEGR1, SPATS1, F13B, ERI2, OR10G2, GLDN, GSE1, CHD6, CYP1A2, FAM193B, CTSF, DNAJA4, TCF12, PHF14, H3C6, OR5M1, C5orf22, BSG, PNRC2,
NCS1, SLC18B1, RIGI, KRTAP12-1, CAPN2, EXOC7, ZBTB44, HLA-C, CHRNA3, ZNF829, OR2F2, MIEF1, SS18L1, ARMH1, PARD3B, TMEM97, TMPRSS7, CFAP52, ATP9A, ENKD1, OR6C74, CCM2, NQO1, ZNF230, EXD1,
KDM1A, SMARCC1, CLIC5, RGL1, TEX15, TMEM171, KIF26A, OR1L3, GIPC1, TPTE2, SLC24A1, UBAP2, OR5D18, MORN3, MFAP3L, USP14, DNASE2B, HDHD3, DOK1, LIG3, MTHFSD, ZNF585B, P2RY11, PROSER2, FAS,
PPP1R3B, PCMTD1, PHF8, HSD3B7, SLC16A1, TMC1, CENPB, HYI, ORMDL2, TAOK3, KRTAP19-7, PZP, PRAMEF14, MAP3K3, USP30, AMIGO3, POR, LMNTD2, HOXA6, ZNF496, FOXE1, PPARGC1B, IER3, CDO1, CMTM2,
BBOF1, ZNF691, UMODL1, SLC25A13, KRTAP20-3, KYNU, SLC25A31, GEN1, TNFRSF10B, ASTN1, SYNGR2, LDLR, PTPRU, ERMAP, ODAD3, STMN1, ADAMTS20, SLC16A13, RXRB, AKAP4, BSND, RIPK3, RC3H1, CEMIP2, SPEM1,
PCMT1, CNTNAP4, HIGD1C, FAT1, OXCT2, BRD7, UBE2K, SLC2A13, KCNG4, MYB, DPPA2, IGFBPL1, OR10J5, RAD50, ANAPC16, HEMK1, KRT76, STEEP1, GIPR, GOT1L1, EFNA3, CEP152, MUCL3, SMIM7, ST6GALNAC2,
USF3, DOCK7, PLA2G2D, WSB2, ULBP2, PRKACA, MTMR11, IFITM10, OR56B1, MADCAM1, COL5A2, DLGAP4, GPR149, SOX7, ZNF229, TPPP3, PER1, CCDC89, CD69, KRT1, TATDN1, HIKESHI, HOXB6, SUSD3, EMC8,
ZNF513, CDH15, CALML3, SLC16A11, DYRK1B, CHRM2, TOP2B, RHOC, LYSET, GRIA3, OR1D5, CDC25A, TAOK1, MCCD1, TPM2, MLN, GGA1, SLC25A53, KHDC4, CCDC60, TRIM25, RCVRN, ARL5C, OR2A12, ARHGAP30,
GSTO1, B3GNT1, RHBDF1, GPAT2, COL25A1, PARP14, ZNF675, OR2D3, GJD2, C16orf46, ADGRG3, FAHD2A, NSRP1, ATP11B, PRR30, FAM8A1, LZTS2, UNC45A, JADE3, MAGEB4, CYSLTR2, GPAM, POLH, TEX29, GPR152,
KLHL32, POTEE, CRAT, IL5, RCOR1, MSC, CDK5RAP2, LRCH1, NIN, FCRL1, FOXO3B, RMDN3, CSK, ADGRB3, FOXA3, NUDT9, OR5B3, STK38, EIF5A2, PROS1, OR5I1, ZNF730, TTC39A, ENDOG, GPR180,
IFNL3, TRIM49D1, USP48, MBD3, MYH4, MAPDA, TSPEAR, RNF139, UPP2, ZYG11B, MME, MYO9A, COA1, KAT14, NRM, SPATA6, TET1, C22orf42, CPEB3, COMMD1, MRPL42, LRIT2, LRRN1, PPM1E, RAP2B,
PXDN, MUC17, PPP1R13B, POPDC2, TMBIM6, C11orf91, MIF, C2orf69, KGD4, KRABD5, PTCRA, SERTM1, MLLT6, CARHSP1, DDX17, IL16, ARL10, PGP, C19orf81, SLC1A4, VSIG8, RNF223, POU6F1, GATD3, PCGF1,
ANK2, ZNF18, CBFB, TMEM35A, ANAPC7, TMEM82, UGT2A3, RNASEL, H3C4, MAP2K1, SEPTIN8, UQCC2, CRIPT, ARL6IP6, GJA4, CCIN, BTBD10, SLC6A13, MAT1A, CITED2, PDC, TMEM35B, TTC32, PQBP1, USP18,
MFF, MAPK6, PELI2, HNRNPA0, KRTAP10-1, IL6ST, EFNA4, DAP, ATRAID, IKZF4, IKZF3, OR51G2, GATAD2B, HMG20A, SNX19, MTRFR, KCNMB3, PTX4, LRRTM2, SCAMP2, SAYSD1, SPMAP2, HYCC1, SPMIP10, GPC4,
DDX4, PNMA1, OR11A1, DMP1, IGFBP2, CCL23, SOD3, LDLRAD4, PRR23B, ATRX, TPCN1, DUSP12, SUPT20H, TMEM252, OR1N1, OR52N4, HIGD1B, PBX2, NXPE3, H2BC3, PDSS1, ZFP69, MAMSTR, ENKUR, CLDN8,
LAGE3, CSTF2, EPCAM, ELOVL2, ABRAXAS1, CREB1, NXN, ZDHHC7, SLC35G6, SOX4, MIDEAS, IFIT5, REM1, DMRTA1, TTC22, CLEC4E, SYTL2, USB1, TENT5A, ITGA10, PRG2, SOX15, CDADC1, KRTAP11-1, MPP7,
CALHM3, LRIF1, ATP2B1, TNFRSF9, CLN6, AMPD2, CMIP, MYADML2, API5, AK2, GAP43, FAM168A, TCAIM, PPP1R1A, PRR3, CASP1, ALCAM, DDI1, FIBCD1, ETV6, IL9R, DCSTAMP, OR1L6, SLC12A6, SEMA5A,
TSPYL1, EIPR1, PRAMEF11, TMEM123, LDB1, SMIM8, QPRT, KCTD5, IFNA21, KCNC2, CAPRIN2, RALBP1, DSP, MCF2L, DNAI1, HAS1, RGS14, KRTAP9-6, GRIPAP1, CCNP, H3-3B, IP6K3, MCOLN3, KDSR, SMCO3,
CYB5R1, HLA-DOB, ZNF853, CATSPERT, IGFBP4, CDON, SLC39A11, SLC16A5, PHLPP2, RNF217, MLX, MAB21L4, FGFRL1, ANKFY1, MMACHC, SLC25A19, PPP1R3E, PURB, POLG2, NIBAN2, CENPV, IQCF3, TMEM63B, BAIAP2L1, ANKAR,
DAO, MAGEB2, OR8H3, GRPEL2, ATG16L2, CUL5, GRAP2, ZW10, PIK3IP1, SEMA3E, RAB14, POSTN, ZFP42, TXNRD2, AFG1L, NRG4, GADD45GIP1, CRABP1, ZNHIT1, OVGP1, TMEM151A, ZNF80, MAP1LC3B, RING1, GALP,
CENPQ, CPM, REL, GRB14, GLI2, ZC3H10, UBXN2B, TM4SF5, TRO, JSRP1, CATSPERG, PLEKHH2, KIFC1, SPANXN5, AHNAK2, ANP32B, INO80E, TDO2, NKX3-2, WNT7A, RASA1, MANEAL, ACSL3, ANKRD11, H3-5,
OXSR1, KY, NLRP12, PODN, WNT5B, LBP, ZDHHC11, HNRNPA1L2, GMIP, CAPZA3, COA6, CLDN4, NUCB1, CNOT2, ARHGAP27, AKAP9, ADAM33, CAVIN1, ZNF750, NSUN6, LCMT2, WNT11, GSTA5, MYCL, PHIP,
VAT1, TEX12, CHEK2, KLRG2, CAB39, MT1A, COX14, FSBP, ERAP2, CELSR1, NAP1L5, TRMT61A, NAT2, STARD8, NEIL2, FBXW8, KRT85, RIF1, TPD52L1, OLIG1, UBP1, ITIH1, ZNF774, TMEM273, ZNF281,
LSM14A, TSSK3, FRRS1L, FAM216B, SYNCRIP, AGPAT1, CROCC, MAML3, TANGO2, KEAP1, SMURF1, EPB41L4A, SOCS5, FOXL2NB, FAM43A, SSBP3, REV1, BEND3, CRY2, ZNF302, TSLIG3B, SLC20A1, QRFP, BMPR2, MT1G,
TGFBRAP1, EHMT2, DPH6, PDLIM2, PUS3, PEX1, ARHGEF2, IFT81, PLEKHA3
